# noradrenaline

Organism: Homo sapiens
Source: Harmonizome dataset GeneRIF Biological Term Annotations
Set type: biological term
Association: gene-biological term associations from literature-supported statements describing functions of genes
Measurement: association by literature curation

A catecholamine in which C-1 of the aminoethyl side-chain is hydroxy-substituted. (Chemical Entities of Biological Interest Ontology, CHEBI_33569)

Genes (9):
- ADRA1B (adrenoceptor alpha 1B)
- CAT (catalase)
- INS (insulin)
- NOS3 (nitric oxide synthase 3)
- NPY (neuropeptide Y)
- PNMT (phenylethanolamine N-methyltransferase)
- SLC6A2 (solute carrier family 6 member 2)
- SNCA (synuclein alpha)
- SSTR2 (somatostatin receptor 2)
